Yunis-Varon syndrome ORPHA:3472
Homo sapiens, Enrichr library Orphanet Augmented 2021

Set type: genes associated with a disease
Resource: http://www.orphadata.org/

Genes (102):
- USP19 (ubiquitin specific peptidase 19)
- POLDIP3 (DNA polymerase delta interacting protein 3)
- ARAP1 (ArfGAP with RhoGAP domain, ankyrin repeat and PH domain 1)
- TRPC4AP (transient receptor potential cation channel subfamily C member 4 associated protein)
- ATP6V0D1 (ATPase H+ transporting V0 subunit d1)
- RUSF1 (RUS family member 1)
- GRINA (glutamate ionotropic receptor NMDA type subunit associated protein 1)
- MYO9B (myosin IXB)
- GBA1 (glucosylceramidase beta 1)
- NAGA (alpha-N-acetylgalactosaminidase)
- EDC4 (enhancer of mRNA decapping 4)
- PCNX3 (pecanex 3)
- SEC24C (SEC24 homolog C, COPII component)
- MICAL1 (microtubule associated monooxygenase, calponin and LIM domain containing 1)
- MAP1S (microtubule associated protein 1S)
- CMTR1 (cap methyltransferase 1)
- MAN2B1 (mannosidase alpha class 2B member 1)
- OS9 (OS9 endoplasmic reticulum lectin)
- XPO6 (exportin 6)
- NDST2 (N-deacetylase and N-sulfotransferase 2)
- E2F4 (E2F transcription factor 4)
- PLEKHM2 (pleckstrin homology and RUN domain containing M2)
- UBA1 (ubiquitin like modifier activating enzyme 1)
- KCTD17 (potassium channel tetramerization domain containing 17)
- LDB1 (LIM domain binding 1)
- CLPTM1 (CLPTM1 regulator of GABA type A receptor forward trafficking)
- VPS52 (VPS52 subunit of GARP complex)
- SMARCAL1 (SNF2 related chromatin remodeling annealing helicase 1)
- MPND (MPN domain containing)
- WASH7P (WASP family homolog 7, pseudogene)
- PGD (phosphogluconate dehydrogenase)
- RNF31 (ring finger protein 31)
- DENND4B (DENN domain containing 4B)
- PNPLA6 (patatin like domain 6, lysophospholipase)
- NEURL4 (neuralized E3 ubiquitin protein ligase 4)
- TRIM62 (tripartite motif containing 62)
- TBC1D14 (TBC1 domain family member 14)
- PKN1 (protein kinase N1)
- M6PR (mannose-6-phosphate receptor, cation dependent)
- COG4 (component of oligomeric golgi complex 4)
- INTS9 (integrator complex subunit 9)
- MRTFA (myocardin related transcription factor A)
- STARD3 (StAR related lipid transfer domain containing 3)
- KAT5 (lysine acetyltransferase 5)
- PSAP (prosaposin)
- GRN (granulin precursor)
- HECTD3 (HECT domain E3 ubiquitin protein ligase 3)
- DCAF15 (DDB1 and CUL4 associated factor 15)
- COPG1 (coat protein complex I subunit gamma 1)
- UBL7 (ubiquitin like 7)
- VPS16 (VPS16 core subunit of CORVET and HOPS complexes)
- KLHL22 (kelch like family member 22)
- TESK1 (testis associated actin remodelling kinase 1)
- TRAPPC14 (trafficking protein particle complex subunit 14)
- NCSTN (nicastrin)
- ATP6V1B2 (ATPase H+ transporting V1 subunit B2)
- HARS2 (histidyl-tRNA synthetase 2, mitochondrial)
- ZNF710 (zinc finger protein 710)
- CLCN7 (Cl-/H+ antiporter 7)
- VPS18 (VPS18 core subunit of CORVET and HOPS complexes)
- PANK4 (pantothenate kinase 4 (inactive))
- CHTF8 (chromosome transmission fidelity factor 8)
- AP1B1 (adaptor related protein complex 1 subunit beta 1)
- EEFSEC (eukaryotic elongation factor, selenocysteine-tRNA specific)
- PI4KA (phosphatidylinositol 4-kinase alpha)
- FLOT2 (flotillin 2)
- RTEL1 (regulator of telomere elongation helicase 1)
- ATP13A1 (ATPase 13A1)
- DDX41 (DEAD-box helicase 41)
- ATP6AP1 (ATPase H+ transporting accessory protein 1)
- GNAI2 (G protein subunit alpha i2)
- WDR81 (WD repeat domain 81)
- ZC3H3 (zinc finger CCCH-type containing 3)
- GGA3 (golgi associated, gamma adaptin ear containing, ARF binding protein 3)
- FBXL14 (F-box and leucine rich repeat protein 14)
- VPS39 (VPS39 subunit of HOPS complex)
- RNF123 (ring finger protein 123)
- FKBP15 (FKBP prolyl isomerase family member 15)
- LRSAM1 (leucine rich repeat and sterile alpha motif containing 1)
- CCDC22 (CCC complex scaffolding subunit CCDC22)
- WASHC5 (WASH complex subunit 5)
- ELMO2 (engulfment and cell motility 2)
- ZNF319 (zinc finger protein 319)
- HIRA (histone cell cycle regulator)
- VAC14 (VAC14 component of PIKFYVE complex)
- TFE3 (transcription factor binding to IGHM enhancer 3)
- VIPAS39 (VPS33B interacting protein, apical-basolateral polarity regulator, spe-39 homolog)
- WWP2 (WW domain containing E3 ubiquitin protein ligase 2)
- SLC29A3 (solute carrier family 29 member 3)
- NDOR1 (NADPH dependent diflavin oxidoreductase 1)
- MED25 (mediator complex subunit 25)
- EDEM2 (ER degradation enhancing alpha-mannosidase like protein 2)
- PPT1 (palmitoyl-protein thioesterase 1)
- PIP5K1C (phosphatidylinositol-4-phosphate 5-kinase type 1 gamma)
- STK11IP (serine/threonine kinase 11 interacting protein)
- SAP130 (Sin3A associated protein 130)
- RAPGEF1 (Rap guanine nucleotide exchange factor 1)
- HPS6 (HPS6 biogenesis of lysosomal organelles complex 2 subunit 3)
- TAB1 (TGF-beta activated kinase 1 (MAP3K7) binding protein 1)
- POLG (DNA polymerase gamma, catalytic subunit)
- ABR (ABR activator of RhoGEF and GTPase)
- FIG4 (FIG4 phosphoinositide 5-phosphatase)
